Compound: THEAFLAVIN
Species: Homo sapiens
Database: Probes & Drugs

Targets (4):
- BCL2 (BCL2 apoptosis regulator): biochemical pActivity 6.16
- CDK2 (cyclin dependent kinase 2): biochemical pActivity 5.75
- CYP17A1 (cytochrome P450 family 17 subfamily A member 1): biochemical pActivity 4.6
- TAS2R39 (taste 2 receptor member 39): agonist; biochemical pActivity 5.55
